Transcription factor: ZNF850 (zinc finger protein 850)
Species: Homo sapiens
Database: ChEA3 tissue library, adipose
Content: genes co-expressed with the factor in samples of this tissue

Co-expressed genes (300):
NANOG, FAM221A, DNAAF1, GRAMD4P3, DRAXIN, ATCAY, C5AR2, ZNF793, C15orf40, ZNF726, STK33, NEDD4, ARHGEF39, RP11-192H23.4, CLN8, CCDC122, A1BG, TVP23C, FAM227A, PGM5P2, FAAP24, TMEM212, RASEF, MIPOL1, SULT1B1,
ADAMTSL3, MCF2L2, RPAP2, CBFA2T2, FRK, ZNF774, KPNA5, ANKRD36BP2, ARID3B, IYD, SLC9A4, ZNF713, AL023806.1, CFAP54, ATP10B, ADGRF1, RNFT2, FSIP2, SLC35E3, RP5-1000K24.2, ACBD7, KIAA1328, MAPKAPK5, DPY19L2P2, VPS13B,
OLA1P3, SLC27A5, TMEM45A, ATP9B, RP11-153M7.3, GPR82, C2orf81, FAM228B, RP11-526A4.1, ZNF665, SFT2D2, DCDC1, OR7D2, TMEM182, HELB, ASTN2, NCMAP, RP11-677N16.1, MORC4, TNFRSF9, SLC28A2, GSG1, UNC80, CYP3A5, TBC1D8B,
NOS1, CA5A, BLOC1S6, SLC6A20, FTO, MSH5, SPINK9, C4orf36, CYSLTR1, ZC3H11D, TBC1D32, ZNF556, AC016712.1, AC110926.4, LRRC57, ATXN3, ZNF169, RP11-169L17.3, ZKSCAN3, C4BPB, P2RX5-TAX1BP3, FBXL18, MAB21L3, PDE6A, HAMP,
IDO2, UTS2B, NOPCHAP1, RP11-10O17.1, PCDHA9, LIN28A, WDR73, OPHN1, CFAP251, MYT1L, SPIRE2, LINC02898, C2CD3, KIF6, CFAP74, BCAS4, ZNF557, CFAP92, KIAA2012, PCDH11Y, ATXN7L1, FAM241A, RP11-231P20.2, ZNF670-ZNF695, WDR62,
YIPF4, HTN3, SLC60A2, RP11-455G16.1, ZNF493, PDE4C, CCDC125, CNKSR3, PTGES3L, ORC4, MOBP, SH2D3A, CYB5R5, CCDC144BP, WDPCP, ZNF490, LYPD5, BCL2L14, CFAP97D1, SLC26A8, TSPAN10, SLC13A5, NIBAN3, CTB-134H23.3, AC008072.1,
PPP5D1P, BPTF, GYG2P1, NBPF9, TCF23, OR7E94P, ZNF660, CTD-2311M21.2, MAS1, CDC20B, TEX9, ZFP42, HTN1, ANXA13, KYNU, ADGRD2, ZNF519, MTRFR, OPRD1, MTCO1P1, KCNA7, GADL1, PEX26, SLCO1A2, ASB3,
AC111200.2, LRRK1, L2HGDH, KCNJ6, ABAT, CRX, PCDH11X, ZNF554, MAST1, SLC19A4P, C12orf76, OLA1P2, LCN15, SPC25, CYP4F8, DAND5, USP37, MRPS17P1, ZC3H13, PATE4, INTU, AP005901.1, ADAM3A, ZNF716, HEMK1,
PACRGL, GNG4, PARP15, NOS2P3, ALOX12P2, LTO1, SULT2A1, POU2AF1, NPHP1, RP4-701O16.5, HRG, RHBG, UPB1, ZNF620, RP11-58E21.1, SFTPB, SGSM1, CCDC150, SHISA9, MYLK3, AGBL1, LRIG2, STRC, MDS2, CYP3A43,
SNX29P2, CASP14, HYKK, GABRB2, FUT2, GLB1L3, RP11-624J6.2, CLNK, HHLA1, ABHD12B, IZUMO2, SLC44A3-AS1, FAR2P1, HYPK, REL, CCDC30, ALG11, OR4A14P, LINC01347, NPAP1, DENND2C, NAF1, ELOCP33, XKR5, HMGN2P46,
NCOR1, ACKR2, CTD-2521M24.4, WFDC1, MYOM3, SP140L, HHLA2, IGHVII-30-43, KIAA1549, MROH7, STMND1, EYS, ANKRD62, CEACAM22P, ST8SIA5, PCSK5, LRRD1, CHRNB4, RNF222, CDH8, HIVEP1, CTC-539A10.7, HMGB1P39, PLEKHD1, SPIB,
FUT9, RPS6P20, SVOP, HERC2P5, RP11-820K3.3, ZNF480, HERC2P8, IRGQ, SKINT1L, RDH16, LRRTM4, CACNG8, AC156455.2, RPS6KA5, CTCFL, RP5-1063M23.3, TLCD3B, XKR9, GABRB3, ANKLE1, MORN3, AC010287.1, ZSCAN12, CATSPERG, PTCHD1
